Exotropia
Homo sapiens, DisGeNET, all sources

UMLS: C0015310
Class: Disease or Syndrome

Score 0.1 to 0.3 (72):
PHOX2A KIF21A ACADSB ADD3 ATRX CDC42 CNGA3 COL4A1 DPAGT1 EFNB1 BPTF GNAT2 H3-3A HADHA SMAD3 MC1R MYF5 OCA2 PDE6C PDE6H PEX1 PRPS1 RPGR SLC6A8 SON
SOX5 TBX1 TGFB3 TGFBR1 TGFBR2 TYR UBE3A SLC35A2 XPA PIGQ ADGRG1 CRIPT SCO2 WARS2 TUBB3 SRCAP PUF60 ATF6 KDM1A KDM6B DNMBP ADNP SLC17A5 SEPSECS PTRH2
P4HTM CNGB3 BCOR PHIP NGLY1 ZC4H2 FMN2 SNX14 GATAD2B PRR12 BCORL1 IRF2BPL MRPS34 TMEM231 UBA5 LYRM7 SLC25A46 TMEM67 TANGO2 EBF3 BLOC1S3 NPHP3-ACAD11

Score below 0.1, mostly text-mined (6):
- DES (desmin)
- ERBB4 (erb-b2 receptor tyrosine kinase 4)
- FBN1 (fibrillin 1)
- ATXN3 (ataxin 3)
- NES (nestin)
- FA2H (fatty acid 2-hydroxylase)
